Disease: Lisch epithelial corneal dystrophy
Species: Homo sapiens
Database: Alliance of Genome Resources disease annotations
Description: An epithelial and subepithelial dystrophy that is characterized by bilateral or unilateral, gray, band-shaped, and feathery opacities that sometimes appeared in whorled patterns and that has material basis in the MCOLN1 gene on Chr. 19.
Identifier: DOID:0060450
Synonyms: band-shaped and whorled microcystic corneal epithelial dystrophy; LECD
Parent terms: is a epithelial and subepithelial dystrophy; is a X-linked dominant disease
Evidence codes: IAGP association of genotype and phenotype

Associated genes (1):
- MCOLN1 (mucolipin TRP cation channel 1): implicated, IAGP
